# Craniofacial Abnormalities

Organism: Homo sapiens
Source: DisGeNET, all sources
Class: Congenital Abnormality

Score 0.3 or more (156):
TCOF1, SATB2, FGF8, FGFR2, LMNA, MSX2, TBX1, VSX1, RUNX2, DLX5, EYA1, GPC4, HSPG2, NDST1, LTBP3, MSX1, PDGFRA, SIX1, SOX9, TRPS1, TP63, GTF2IRD1, ACTB, ACTG1, ANXA1,
APAF1, RHOA, ATRX, BMPR1A, BMPR1B, CECR, COL2A1, COL11A1, COL11A2, HAPLN1, CSNK1A1, CTNNB1, DLX1, DLX2, DLX6, DNMT3A, DNMT3B, RCAN1, SLC26A2, ECE1, LPAR1, EDN1, EDNRA, EGFR, EP300,
ERCC6, ERF, ETS2, FGD1, FGF3, FGFR1, FOXI1, FOXC2, FMR1, FOLR1, GABRB3, GATA2, GNAQ, GP1BB, HMX1, HOXA1, HOXA3, HOXB1, IDH2, IRF6, JAG2, LETM1, LRP2, SMAD2, SMAD3,
SMAD4, MECP2, MMP2, MMP13, MNT, TRIM37, NOTCH1, PAX3, PAX6, PHEX, PITX2, MASP1, PTCH1, PTEN, RAD23B, RYK, SIM2, SKI, SRP68, SURF1, TBCE, TBX15, TCF4, TFAP2A, TFAP2B,
TGFB2, TGFBR2, THRB, UBE3A, UFD1, ZIC3, ALX1, FZD4, H4C3, PRKRA, MBTPS1, FADD, ITGB1BP1, NRXN1, KIAA0586, GPC6, ATP6AP2, DCAF7, SPRY2, IRX5, ZMPSTE24, DLL3, RAI1, MSL3, KIF3A,
B4GALT7, SLC35D1, NIPBL, SIN3A, SETBP1, B3GAT3, SALL3, SEC61A1, RAX, TMCO1, BNC2, ANKH, SALL4, ALX4, STRA6, COLEC11, UXS1, PBX4, ZIC5, FOXP2, CHST14, RAB39B, GSC, UNC45B, CNTN4,
RDH10, RAB40AL, KANSL1, SH3PXD2B, SACK1H, HYDIN2

Score 0.1 to 0.3 (1):
- TP53 (tumor protein p53)

Score below 0.1, mostly text-mined (77):
PHF21A, MN1, NHLH1, SETD1B, ACAN, JAG1, ALX3, BCL2, CRY2, CYP2C9, DHCR7, DLG1, DVL2, DYRK1A, EFNB1, EPHX1, ETS1, FLI1, GLI2, GLI3, GTF2I, HCFC1, HLA-A, HMGCS1, HPD,
IDUA, NFIA, PAPPA, PKD2, PTH, RIT1, RPE65, SHH, SOX4, TBCA, TGFA, TWIST1, UVRAG, AXIN2, BARX2, DCHS1, CHRD, HYAL2, CCN6, EIF4A3, CKAP4, SCFD1, SPECC1L, MED13L, POLR1A,
MMACHC, INTS1, AGO2, DCPS, ANKRD11, CDKAL1, CHDH, TASP1, CHD7, CSGALNACT1, TMEM165, CYP26B1, CHD8, ZNF462, GPATCH3, GREB1L, ASXL3, KDM2B, TMEM87B, SP7, FBLN7, ESCO2, LINGO2, GLRA4, PSS,
MIR876, MIR873

UMLS: C0376634
